Curated Gene Ontology annotations of one organism
Evidence codes: ISS sequence or structural similarity

symbiont-mediated suppression of host JAK-STAT cascade via inhibition of STAT1 activity (biological process, GO:0039563)
- P/V/C (Protein C'): involved in, ISS

GTPase activity (molecular function, GO:0003924)
- L (RNA-directed RNA polymerase L): enables, ISS

exo-alpha-sialidase activity (molecular function, GO:0004308)
- HN (Hemagglutinin-neuraminidase): enables, ISS

host cell cytoplasm (cellular component, GO:0030430)
- P/V/C: located in, ISS

Organism: Sendai virus (strain Hamamatsu)
